GO term: procollagen-proline 3-dioxygenase activity
Species: Gallus gallus
Database: Gene Ontology annotations
Description: Catalysis of the reaction: procollagen L-proline + 2-oxoglutarate + O2 = procollagen trans-3-hydroxy-L-proline + succinate + CO2.
Identifier: GO:0019797
Parent terms: is a procollagen-proline dioxygenase activity; is a peptidyl-proline 3-dioxygenase activity
Aspect: molecular function
Evidence codes: IBA biological aspect of ancestor; IDA direct assay; IEA electronic annotation; ISS sequence or structural similarity

Genes annotated directly (3):
- P3H1 (prolyl 3-hydroxylase 1): enables, IDA PMID:15044469; IEA; IBA
- P3H2 (prolyl 3-hydroxylase 2): enables, IEA; IBA; ISS; ISS PMID:21757687
- P3H3 (prolyl 3-hydroxylase 3): enables, IEA; IBA
